# nucleotide phosphorylation (GO:0046939)

Organism: Danio rerio
Source: FishEnrichr library GO Biological Process GeneRIF Predicted zscore
Set type: genes predicted for the term from their co-expression with genes already linked to it

Genes (51):
lrp5 ptgs2a mmp11b ntn5 cav1 aqp3a wwtr1 tgfb3 ptgdsb.1 yap1 sppl3 hey1 shhb prdm5 igfbp3 bmp3 aldh1a2 rnf213a il6st grhl1 cd2ap egf klf6a dmrt1 jupa
tnfrsf1a foxq1a tgfb1a klf2b entpd5a wif1 cavin1b foxl2a stat3 unc45b tp63 loxl3b ccdc80 mxtx2 smyd1b erbb3a ihhb abcc6a myo5b smad3a klf9 jag1b myo1cb sycp1 cldnb
tbx1
